# NCDN

Organism: Homo sapiens
Source: miEAA, miRTarBase mature

microRNAs (18):
- hsa-miR-18a-3p
- hsa-miR-644a
- hsa-miR-4281
- hsa-miR-6839-3p
- hsa-miR-92a-3p
- hsa-miR-6791-5p
- hsa-miR-122-5p
- hsa-miR-6742-3p
- hsa-miR-6867-5p
- hsa-miR-574-5p
- hsa-miR-4292
- hsa-miR-421
- hsa-miR-133a-3p
- hsa-miR-147a
- hsa-miR-3911
- hsa-miR-629-5p
- hsa-miR-331-3p
- hsa-miR-335-5p
